Organism: Gallus gallus
Source: Gene Ontology annotations
Aspect: biological process
Evidence codes: ISS sequence or structural similarity

Genes annotated directly (1):
- PCK1 (phosphoenolpyruvate carboxykinase 1): involved in, ISS

GO term: peptidyl-serine phosphorylation
The phosphorylation of peptidyl-serine to form peptidyl-O-phospho-L-serine.
Identifier: GO:0018105
Parent terms: is a protein phosphorylation
